Pyrococcus horikoshii OT3: curated Gene Ontology annotations
Source: UniProt-GOA
Evidence codes: EXP inferred from experiment; IDA direct assay; IMP mutant phenotype; IPI physical interaction; ISS sequence or structural similarity

L-aspartate import across plasma membrane (biological process, GO:0140009)
- PH1295 (Sodium-aspartate symporter Glt(Ph)): involved in, IMP PMID:19380583

L-aspartate transmembrane transport (biological process, GO:0070778)
- PH1295: involved in, IDA PMID:17435767

L-methionine biosynthetic process (biological process, GO:0071265)
- PH1075 (Homoserine dehydrogenase): involved in, IDA PMID:26154028

L-methylmalonyl-CoA metabolic process (biological process, GO:0046491)
- PH0272 (Methylmalonyl-CoA epimerase): involved in, IDA PMID:11481338

L-threonine biosynthetic process (biological process, GO:0009088)
- PH1075: involved in, IDA PMID:26154028

L-threonine metabolic process (biological process, GO:0006566)
- tdh (L-threonine 3-dehydrogenase): involved in, IDA PMID:15902509; involved in, IDA PMID:16233775

NADP+ biosynthetic process (biological process, GO:0006741)
- nadK (NAD kinase): involved in, IDA PMID:16085824

RNA splicing, via endonucleolytic cleavage and ligation (biological process, GO:0000394)
- rtcB (tRNA-splicing ligase RtcB): involved in, IDA PMID:24435797; involved in, IDA PMID:23560983

S-adenosylmethionine catabolic process (biological process, GO:0050843)
- dph2 (2-(3-amino-3-carboxypropyl)histidine synthase): involved in, IDA PMID:20559380

cellular response to oxygen levels (biological process, GO:0071453)
- ahpC (Peroxiredoxin): involved in, IDA PMID:15625325

chloride transmembrane transport (biological process, GO:1902476)
- PH1295: involved in, IDA PMID:17435767

pentose-phosphate shunt, non-oxidative branch (biological process, GO:0009052)
- rpiA (Ribose-5-phosphate isomerase A): involved in, IDA PMID:12057201

protein histidyl modification to diphthamide (biological process, GO:0017183)
- dph2: involved in, IDA PMID:20559380
- dphB (Diphthine synthase): involved in, IDA PMID:20873788

protein homotetramerization (biological process, GO:0051289)
- tdh: involved in, IDA PMID:15902509; involved in, IDA PMID:17188300

protein homotrimerization (biological process, GO:0070207)
- PH1295: involved in, IDA PMID:15483603

rRNA methylation (biological process, GO:0031167)
- PH1259 (23S rRNA (uracil(747)-C(5))-methyltransferase): involved in, ISS

tRNA 5'-leader removal (biological process, GO:0001682)
- rpl7ae (Large ribosomal subunit protein eL8): involved in, IDA PMID:16574071
- rnp4 (Ribonuclease P protein component 4): involved in, IDA PMID:16574071
- rnp1 (Ribonuclease P protein component 1): involved in, IDA PMID:16574071
- rnp2 (Ribonuclease P protein component 2): involved in, IDA PMID:16574071
- rnp3 (Ribonuclease P protein component 3): involved in, IDA PMID:16574071

tRNA methylation (biological process, GO:0030488)
- PH1137 (tRNA (uracil(54)-C(5))-methyltransferase): involved in, ISS

tRNA modification (biological process, GO:0006400)
- taw2 (tRNA(Phe) (4-demethylwyosine(37)-C(7)) aminocarboxypropyltransferase): involved in, IDA PMID:19717466
- PH1991 (tRNA (cytosine(72)-C(5))-methyltransferase): involved in, IDA PMID:30541086

tRNA processing (biological process, GO:0008033)
- PH0338 (tRNA (guanine(10)-N(2))-dimethyltransferase): involved in, ISS

tRNA splicing, via endonucleolytic cleavage and ligation (biological process, GO:0006388)
- PH1536 (Protein archease): involved in, IDA PMID:24218597

cytoplasm (cellular component, GO:0005737)
- PH1704 (Deglycase PH1704): located in, ISS
- glnA (Glutamine synthetase): located in, ISS
- glmA (Exo-beta-D-glucosaminidase): located in, ISS
- nadB (L-aspartate oxidase): located in, ISS
- ogt (Methylated-DNA--protein-cysteine methyltransferase): located in, ISS
- PH1390 (2-dehydropantoate 2-reductase): located in, ISS

plasma membrane (cellular component, GO:0005886)
- aglB2 (Dolichyl-phosphooligosaccharide-protein glycotransferase 2): located in, ISS
- aglB1 (Dolichyl-phosphooligosaccharide-protein glycotransferase 1): located in, ISS

proteasome core complex, alpha-subunit complex (cellular component, GO:0019773)
- psmA (Proteasome subunit alpha): part of, ISS

proteasome core complex, beta-subunit complex (cellular component, GO:0019774)
- psmB2 (Proteasome subunit beta 2): part of, ISS

ribonuclease P complex (cellular component, GO:0030677)
- rnp4: part of, IDA PMID:16574071
- rnp1: part of, IDA PMID:16574071
- rnp2: part of, IDA PMID:16574071
- rnp3: part of, IDA PMID:16574071

(S)-2-(5-amino-1-(5-phospho-D-ribosyl)imidazole-4-carboxamido) succinate lyase (fumarate-forming) activity (molecular function, GO:0070626)
- purB (Adenylosuccinate lyase): enables, ISS

2-acetamido-4-O-(2-amino-2-deoxy-beta-D-glucopyranosyl)-2-deoxy-D-glucose exo-beta-D-glucosaminidase activity (molecular function, GO:0102277)
- glmA: enables, EXP PMID:28130448

2-dehydropantoate 2-reductase activity (molecular function, GO:0008677)
- PH1390: enables, ISS

4 iron, 4 sulfur cluster binding (molecular function, GO:0051539)
- dph2: enables, IDA PMID:20559380

ADP-specific glucokinase activity (molecular function, GO:0043843)
- glkA (ADP-dependent glucose/glucosamine kinase): enables, EXP PMID:29784881

ATP binding (molecular function, GO:0005524)
- nadK: enables, IDA PMID:16085824

CoA-disulfide reductase (NADPH) activity (molecular function, GO:0050451)
- PH0572 (NAD(P)H coenzyme A polysulfide/persulfide reductase): enables, EXP PMID:15720393

GMP binding (molecular function, GO:0019002)
- rtcB: enables, IDA PMID:22949672; enables, IDA PMID:23560983

L-aspartate oxidase activity (molecular function, GO:0008734)
- nadB: enables, ISS

L-aspartate transmembrane transporter activity (molecular function, GO:0015183)
- PH1295: enables, IDA PMID:17435767; enables, IMP PMID:19380583

L-lysine:2-oxoglutarate 6-transaminase activity (molecular function, GO:0045484)
- PH1423 (Ornithine aminotransferase): enables, EXP PMID:35337912

L-threonine 3-dehydrogenase activity (molecular function, GO:0008743)
- tdh: enables, IDA PMID:15902509; enables, IDA PMID:16233775

N6-(1,2-dicarboxyethyl)AMP AMP-lyase (fumarate-forming) activity (molecular function, GO:0004018)
- purB: enables, ISS

NAD binding (molecular function, GO:0051287)
- nadK: enables, IDA PMID:16085824
- PH1722 (Isocitrate/homoisocitrate dehydrogenase): enables, IDA PMID:15845397

NAD+ binding (molecular function, GO:0070403)
- tdh: enables, IDA PMID:15902509; enables, IDA PMID:16233775; enables, IDA PMID:17188300
- PH1075: enables, ISS

NAD+ kinase activity (molecular function, GO:0003951)
- nadK: enables, IDA PMID:16085824

NADP binding (molecular function, GO:0050661)
- PH1722: enables, IDA PMID:15845397

NADP+ binding (molecular function, GO:0070401)
- tdh: enables, IDA PMID:16233775

RNA ligase (ATP) activity (molecular function, GO:0003972)
- rtcB: enables, IDA PMID:24435797; enables, IDA PMID:22949672; enables, IDA PMID:23560983

RNA ligase (GTP) activity (molecular function, GO:0170057)
- rtcB: enables, EXP PMID:22320833; enables, EXP PMID:22949672

UDP-N-acetyl-D-mannosamine dehydrogenase activity (molecular function, GO:0089714)
- PH1618 (UDP-N-acetyl-D-mannosamine dehydrogenase): enables, ISS

acylphosphatase activity (molecular function, GO:0003998)
- acyP (Acylphosphatase): enables, ISS

agmatinase activity (molecular function, GO:0008783)
- PH0083 (Agmatinase): enables, EXP PMID:15752699

alanine racemase activity (molecular function, GO:0008784)
- PH0782 (Alanine/serine racemase): enables, EXP PMID:30038603

aldehyde ferredoxin oxidoreductase activity (molecular function, GO:0033726)
- aor (Tungsten-containing aldehyde ferredoxin oxidoreductase): enables, ISS

amino acid binding (molecular function, GO:0016597)
- tdh: enables, IDA PMID:15902509; enables, IDA PMID:16233775

amino acid:sodium symporter activity (molecular function, GO:0005283)
- PH1295: enables, IDA PMID:17435767; enables, IMP PMID:19380583

amino-acid racemase activity (molecular function, GO:0047661)
- PH0138 (Broad substrate specificity amino-acid racemase): enables, EXP PMID:25963389; enables, EXP PMID:28343923

aminoacyl-tRNA deacylase activity (molecular function, GO:0002161)
- alaXS (Alanyl-tRNA editing protein AlaX-S): enables, IDA PMID:16087889
- alaS (Alanine--tRNA ligase): enables, IDA PMID:16087889
- alaXM (Alanyl-tRNA editing protein AlaX-M): enables, IDA PMID:17327676

antioxidant activity (molecular function, GO:0016209)
- ahpC: enables, IDA PMID:15625325

asparaginase activity (molecular function, GO:0004067)
- PH0232 (Plant-type L-asparaginase): enables, ISS

aspartate 1-decarboxylase activity (molecular function, GO:0004068)
- mfnA (L-aspartate/L-glutamate decarboxylase): enables, IDA PMID:19129626

aspartate racemase activity (molecular function, GO:0047689)
- PH0670 (Aspartate racemase): enables, EXP PMID:17847084

calcium ion binding (molecular function, GO:0005509)
- PH1536: enables, IDA PMID:24218597

chloride transmembrane transporter activity (molecular function, GO:0015108)
- PH1295: enables, IDA PMID:17435767

diphthine synthase activity (molecular function, GO:0004164)
- dphB: enables, IDA PMID:20873788

glutamate decarboxylase activity (molecular function, GO:0004351)
- mfnA: enables, IDA PMID:19129626

glutamate:sodium symporter activity (molecular function, GO:0015501)
- PH1295: NOT enables, IDA PMID:19380583

glutamine synthetase activity (molecular function, GO:0004356)
- glnA: enables, ISS

glycerate 2-kinase activity (molecular function, GO:0043798)
- gck (Glycerate 2-kinase): enables, IDA PMID:17563835

glycine-tRNA ligase activity (molecular function, GO:0004820)
- glyS (Glycine--tRNA ligase): enables, ISS

homocitrate synthase activity (molecular function, GO:0004410)
- PH1727 (Homocitrate synthase): enables, ISS

homoserine dehydrogenase activity (molecular function, GO:0004412)
- PH1075: enables, IDA PMID:26154028

hydrolase activity (molecular function, GO:0016787)
- acyP: enables, ISS

identical protein binding (molecular function, GO:0042802)
- PH0199 (HTH crp-type domain-containing protein): enables, IPI with UniProtKB:O57938 PMID:17937921
- fl11 (HTH-type transcriptional regulator FL11): enables, IPI with UniProtKB:O59188 PMID:17937921; enables, IPI with UniProtKB:O59188 PMID:18073105
- PHS045 (Transcription regulator AsnC/Lrp ligand binding domain-containing protein): enables, IPI with UniProtKB:O74091 PMID:17937921
- polC (DNA polymerase II large subunit): enables, IPI with UniProtKB:O57861 PMID:21192935
- PHS023 (Transcription regulator AsnC/Lrp ligand binding domain-containing protein): enables, IPI with UniProtKB:O73983 PMID:17937921
- PH0140 (Uncharacterized HTH-type transcriptional regulator PH0140): enables, IPI with UniProtKB:O57880 PMID:17937921
- PH1295: enables, IPI with UniProtKB:O59010 PMID:19924125; enables, IPI with UniProtKB:O59010 PMID:22343718; enables, IPI with UniProtKB:O59010 PMID:23334289

isocitrate-homoisocitrate dehydrogenase activity (molecular function, GO:0033708)
- PH1722: enables, IDA PMID:15845397

manganese ion binding (molecular function, GO:0030145)
- rtcB: enables, IDA PMID:22949672; enables, IDA PMID:23560983

mannosyl-3-phosphoglycerate phosphatase activity (molecular function, GO:0050531)
- mngB (Mannosyl-3-phosphoglycerate phosphatase): enables, EXP PMID:11562374

methionine racemase activity (molecular function, GO:0018111)
- PH0138: enables, EXP PMID:28343923

methylated-DNA-[protein]-cysteine S-methyltransferase activity (molecular function, GO:0003908)
- ogt: enables, ISS

methylmalonyl-CoA epimerase activity (molecular function, GO:0004493)
- PH0272: enables, IDA PMID:11481338

peroxiredoxin activity (molecular function, GO:0051920)
- ahpC: enables, IDA PMID:15625325

protein binding (molecular function, GO:0005515)
- fl11: enables, IPI with UniProtKB:O73983 PMID:17937921
- PHS023: enables, IPI with UniProtKB:O59188 PMID:17937921
- rnp4: enables, IPI with UniProtKB:O59150 PMID:15973057
- pfdB (Prefoldin subunit beta): enables, IPI with UniProtKB:O58263 PMID:17223536
- rnp2: enables, IPI with UniProtKB:O59248 PMID:15973057; enables, IPI with UniProtKB:O59543 PMID:15973057
- rnp3: enables, IPI with UniProtKB:O59150 PMID:15973057
- pfdA (Prefoldin subunit alpha): enables, IPI with UniProtKB:O58268 PMID:17223536

protein deglycase activity (molecular function, GO:0036524)
- PH1704: enables, ISS

protein dimerization activity (molecular function, GO:0046983)
- glyS: enables, ISS

quinolinate synthetase A activity (molecular function, GO:0008987)
- nadA (Quinolinate synthase): enables, EXP PMID:15937336; enables, EXP PMID:27224840

rRNA (uridine-C5-)-methyltransferase activity (molecular function, GO:0070041)
- PH1259: enables, ISS

ribonuclease P activity (molecular function, GO:0004526)
- rpl7ae: enables, IDA PMID:16574071
- rnp4: enables, IDA PMID:16574071
- rnp1: enables, IDA PMID:16574071
- rnp2: enables, IDA PMID:16574071
- rnp3: enables, IDA PMID:16574071

ribose-5-phosphate isomerase activity (molecular function, GO:0004751)
- rpiA: enables, IDA PMID:12057201

serine racemase activity (molecular function, GO:0030378)
- PH0782: enables, EXP PMID:30038603

sulfinoalanine decarboxylase activity (molecular function, GO:0004782)
- mfnA: enables, EXP PMID:19129626

tRNA (cytidine-N5)-methyltransferase activity (molecular function, GO:0016428)
- PH1991: enables, IDA PMID:30541086

tRNA (guanine(10)-N2)-methyltransferase activity (molecular function, GO:0160102)
- PH0338: enables, ISS

tRNA (uracil(54)-C5)-methyltransferase activity, S-adenosyl methionine-dependent (molecular function, GO:0030697)
- PH1137: enables, ISS

tRNA binding (molecular function, GO:0000049)
- PH1991: enables, IDA PMID:30541086

thioredoxin-dependent peroxiredoxin activity (molecular function, GO:0140824)
- ahpC: enables, EXP PMID:12944367; enables, EXP PMID:15625325

threonine racemase activity (molecular function, GO:0018114)
- PH0138: enables, EXP PMID:28343923

transferase activity, transferring alkyl or aryl (other than methyl) groups (molecular function, GO:0016765)
- taw2: enables, IDA PMID:19717466
- dph2: enables, IDA PMID:20559380

trehalose synthase activity (molecular function, GO:0102986)
- treT (Trehalose synthase): enables, EXP PMID:15737605

zinc ion binding (molecular function, GO:0008270)
- tdh: enables, IDA PMID:17188300
- fttA (Transcription termination factor FttA): enables, IDA PMID:20544974
- rnp4: enables, IDA PMID:16142906
